AMPylase activity
Pseudomonas aeruginosa PAO1, Gene Ontology annotations

Catalysis of the reaction: ATP + protein = diphosphate + adenylyl-protein; mediates the addition of an adenylyl (adenosine 5'-monophosphate; AMP group) to L-serine, L-threonine, and L-tyrosine residues in target proteins.

Identifier: GO:0070733
Synonyms: adenosine monophosphate-protein transferase activity
Parent terms: is a adenylyltransferase activity
Aspect: molecular function
Evidence codes: IBA biological aspect of ancestor; IEA electronic annotation

Genes annotated directly (3):
- PA1366 (hypothetical protein): enables, IEA
- PA5023 (hypothetical protein): enables, IEA; IBA
- PA0574 (hypothetical protein): enables, IEA
